# embryonic hindlimb morphogenesis (GO:0035116)

Organism: Mus musculus
Source: miEAA, GO Annotations indirect mature

microRNAs (86):
- mmu-let-7b-5p
- mmu-miR-106b-5p
- mmu-miR-1191a
- mmu-miR-124-5p
- mmu-miR-126a-5p
- mmu-miR-136-5p
- mmu-miR-137-3p
- mmu-miR-139-5p
- mmu-miR-146a-3p
- mmu-miR-146a-5p
- mmu-miR-146b-5p
- mmu-miR-153-3p
- mmu-miR-155-5p
- mmu-miR-15a-5p
- mmu-miR-17-5p
- mmu-miR-181a-5p
- mmu-miR-181b-5p
- mmu-miR-181c-5p
- mmu-miR-181d-5p
- mmu-miR-183-5p
- mmu-miR-185-5p
- mmu-miR-1912-3p
- mmu-miR-1941-3p
- mmu-miR-1948-3p
- mmu-miR-19a-3p
- mmu-miR-1a-3p
- mmu-miR-200a-3p
- mmu-miR-203-3p
- mmu-miR-203-5p
- mmu-miR-206-3p
- mmu-miR-20a-5p
- mmu-miR-210-3p
- mmu-miR-22-3p
- mmu-miR-24-3p
- mmu-miR-297a-5p
- mmu-miR-3061-3p
- mmu-miR-30e-5p
- mmu-miR-324-3p
- mmu-miR-329-3p
- mmu-miR-340-5p
- mmu-miR-344d-3p
- mmu-miR-344e-3p
- mmu-miR-34a-3p
- mmu-miR-34a-5p
- mmu-miR-34b-5p
- mmu-miR-34c-5p
- mmu-miR-362-3p
- mmu-miR-363-3p
- mmu-miR-369-3p
- mmu-miR-374b-5p
- mmu-miR-377-3p
- mmu-miR-380-3p
- mmu-miR-410-3p
- mmu-miR-425-5p
- mmu-miR-434-3p
- mmu-miR-448-3p
- mmu-miR-466f-3p
- mmu-miR-466i-3p
- mmu-miR-466l-3p
- mmu-miR-466q
- mmu-miR-467f
- mmu-miR-511-3p
- mmu-miR-5126
- mmu-miR-541-5p
- mmu-miR-543-3p
- mmu-miR-615-5p
- mmu-miR-669a-3-3p
- mmu-miR-669a-3p
- mmu-miR-669c-3p
- mmu-miR-669h-3p
- mmu-miR-669i
- mmu-miR-669j
- mmu-miR-669k-3p
- mmu-miR-669o-3p
- mmu-miR-675-3p
- mmu-miR-680
- mmu-miR-684
- mmu-miR-690
- mmu-miR-692
- mmu-miR-693-3p
- mmu-miR-694
- mmu-miR-712-5p
- mmu-miR-758-3p
- mmu-miR-875-3p
- mmu-miR-9-5p
- mmu-miR-92a-3p
